Pathway: Pyruvaldehyde Degradation
Species: Mus musculus
Database: SMPDB, Enrichment Map gene sets
Identifier: SMP0000459
Note: members projected from human orthologs

Genes (3):
- Glo1 (glyoxalase 1)
- Hagh (hydroxyacyl glutathione hydrolase)
- Ldhd (lactate dehydrogenase D)
